ESX1 (ESX homeobox 1)
Homo sapiens, ChEA3 tissue library, innate immunity

Content: genes co-expressed with the factor in samples of this tissue

Co-expressed genes (300):
RP11-313I2.7, KRT8P11, OIT3, OLFM5P, KRT18P17, COX11P1, AC017104.4, UCP1, LGR5, ANKRD26P1, DNAJA1P6, MAGEA6, OR4D2, TRIM64, TEKT1, RP11-358N4.6, ZKSCAN8P2, HOXC13, GHC-602D8.2, IRS4, PLA2G12B, NPIPB7, SOST, AP000648.6, EVPLL,
IL31, METTL21C, MORF4L1P4, POU1F1, BSPH1, PCDHA13, CDY18P, AQP10, BHLHA15, RPL23AP80, HSFY3P, MYH2, RP11-407N17.2, AC226150.3, MYH4, TLX2, PCDH19, OR2E1P, TPRX2, SOCS5P3, AMPD1, MYH1, ADAMTS20, CTB-134H23.2, ERAS,
OVOL3, WIF1, PAPOLB, GRIN2C, RPSAP44, SEPTIN14P12, SSXP10, ALX1, ATF4P3, VDAC2P4, SLC25A52, AP001331.1, RP11-50D9.4, WASHC2A, BEST2, RP11-326L17.1, CEP162, KRT19P3, DADB-110M10.7, XXBAC-BPG32J3.19, WASHC2C, IMPG1, GAST, CTC-499B15.1, TRIM64EP,
RPS15AP36, TTC41P, SNAPC1, GET4, FNDC7, ODF4, VN1R90P, GPRC5C, SRD5A2, TNFRSF10D, NAALAD2, TPRX1, TRIM75, OR5AU1, PYY, MRPS31P2, HSPA4, RP11-131O15.2, PSORS1C2, LIN52, CTD-3131K8.1, WNT11, HSD11B2, PLK5, PDZD2,
PIWIL2, TUFT1, RP11-69M1.4, GIPC2, CTD-2666L21.1, AC010731.4, BAAT, RP11-730A19.7, HNRNPCP1, CTD-2278I10.6, IL25, ALKAL1, NPY1R, HMGB1P20, OR6E1P, RNASEH1P1, TPTE2, RP11-857B24.2, ANKRD31, AC018804.6, VN1R13P, C20orf202, LRRC37A14P, CFAP20, RP11-849F2.7,
IQCJ-SCHIP1, HSPH1, VHLL, CYP2U1, OR7E122P, PWWP3B, PTP4A2P1, HOXA7, SLC25A20P1, MAP3K19, RP11-241I20.4, CHRM1, OPALIN, SOX3, PCDH11Y, LATS2, SNAI1P1, FEZF1, SNIP1, TGM4, BCLAF1P2, ELOVL4, SNX16, BTN1A1, CAMSAP3,
RP11-104H15.12, SPDYA, HSPA6, CFAP210, PKD1L3, RP4-791K14.2, VSX2, SAGE4P, CCDC144NL, FAM90A28P, GOLGA6A, RP11-35N6.6, SMARCE1P3, CREBRF, FGF18, RP11-407N17.3, PCF11, PPM1D, PDHA2, CTC-559E9.9, NPIPB6, GRTP1, RP11-564C4.4, UBQLNL, OR14I1,
MED15P6, FGF21, HSP90AB2P, SLC22A7, RRAGC, YTHDF3, TINCR, YTHDF1, GOLGA6B, TUBB8, INTS6P1, VXN, HSD3BP2, OOSP1, CHRNB3, CTD-2230M5.1, TSPYL2, AL591704.9, MARK2P5, RP11-304C16.2, FOXJ1, CYCTP, SLC9B1P2, TMPRSS9, CTAGE13P,
OR5H1, FTLP13, OR51A9P, AP000403.3, AC006486.9, OR10K1, RBMY2YP, RBMY2QP, RBMY2KP, CTD-2526L21.3, RP5-1193P9.2, AC138472.4, RBMY1HP, RP11-1217F2.21, USP9YP25, RFPL4AP7, OR56A7P, RP11-315O8.1, HMGCS2, OR51A3P, KRTAP12-1, SLC25A1P4, RP11-321E2.12, PHKG1P2, PHKBP2,
RP11-468N14.4, RP11-459D22.1, AC133551.1, RP11-614F17.1, RBBP8NL, AC005033.6, TP53TG3F, MRPL45P1, PROP1, PLD6, MOB1AP1, RP11-344A7.1, IL6RP1, RP11-652G5.1, KMT5AP1, AC073052.1, AMMECR1LP1, RP11-304C16.3, OR4F15, IL20RA, TRIAP1P1, POU5F1P7, SEPTIN10P1, CRISP1, AC136612.1,
IGKV3-25, XXYAC-YR12DB5.1, IGHVIII-47-1, CT47A11, RP11-485B17.9, RP11-356O22.4, PNPLA4P1, RPSAP35, RP11-401F2.2, RP11-654F3.1, CATSPER4, OFD1P9Y, RP11-513O17.1, RP11-359P18.6, LALBA, GIMD1, RP1-81D8.5, COX7A2P2, FGF2, KRTAP29-1, RP11-626K17.5, CTD-2014N11.1, RP11-1072N2.4, RP11-698E18.1, UNC93A,
RP11-355K23B.1, CFAP53, NDUFA12P1, RP11-480G7.3, OR52E3P, AC092642.1, ATF4P4, OR1AA1P, RP11-361A23.2, LRRC34P1, TSPY14P, C2orf66, RP11-12L8.2, MTND2P4, RP11-465I4.3, FTH1P6, RP11-536C10.14, SUPV3L1, C2orf69P2, HNRNPA1P69, RBMY2OP, RNFT1P3, CUL3, RP11-374I15.1, OR4N2
